microRNA set: TCF20
Species: Homo sapiens
Database: miEAA, NPInter mature

microRNAs (69):
hsa-miR-192-3p, hsa-miR-149-3p, hsa-miR-1299, hsa-miR-577, hsa-miR-2054, hsa-miR-1260b, hsa-miR-4261, hsa-miR-302a-3p, hsa-miR-642a-5p, hsa-miR-4290, hsa-miR-30d-3p, hsa-miR-203a-3p, hsa-miR-656-3p, hsa-miR-215-5p, hsa-miR-4287, hsa-miR-875-3p, hsa-miR-204-5p, hsa-miR-15b-3p, hsa-miR-30c-1-3p, hsa-miR-198, hsa-miR-1470, hsa-miR-30b-3p, hsa-miR-590-3p, hsa-miR-548f-3p, hsa-miR-633,
hsa-miR-520h, hsa-miR-548n, hsa-miR-7-1-3p, hsa-miR-500a-3p, hsa-miR-1260a, hsa-miR-599, hsa-miR-520d-3p, hsa-miR-3155a, hsa-miR-655-3p, hsa-miR-1270, hsa-miR-548c-3p, hsa-miR-30a-3p, hsa-miR-302b-3p, hsa-miR-495-3p, hsa-miR-620, hsa-miR-219a-2-3p, hsa-miR-30e-3p, hsa-miR-579-3p, hsa-miR-520g-3p, hsa-miR-520a-3p, hsa-miR-3145-3p, hsa-miR-3065-3p, hsa-miR-3121-3p, hsa-miR-142-3p, hsa-miR-548x-3p,
hsa-miR-551b-3p, hsa-miR-367-3p, hsa-miR-7-2-3p, hsa-miR-518c-3p, hsa-miR-130b-3p, hsa-miR-376a-5p, hsa-miR-570-3p, hsa-miR-335-3p, hsa-miR-3180-3p, hsa-miR-4255, hsa-miR-497-3p, hsa-miR-525-3p, hsa-miR-516b-3p, hsa-miR-548d-3p, hsa-miR-211-5p, hsa-miR-524-3p, hsa-miR-188-3p, hsa-miR-1226-3p, hsa-miR-1264
